# Matthew-Wood syndrome

Organism: Homo sapiens
Source: Orphanet rare diseases and associated genes

A rare, genetic congenital malformation syndrome characterized by bilateral anophthalmia (or less commonly microphthalmia) in association with a variable combination of the following: pulmonary hypoplasia or agenesis, congenital diaphragmatic hernia or eventration, and variable cardiovascular defects (congenital heart defects and/or pulmonary artery atresia). Intellectual disability is noted in surviving patients. Other variable malformations affecting different organ systems, as well as facial dysmorphism, may be observed.

Associated genes (2):
- STRA6 (signaling receptor and transporter of retinol STRA6): disease-causing germline mutation(s), PMID:17503335
- WNT7B (Wnt family member 7B): disease-causing germline mutation(s), PMID:35790350

Identifier: ORPHA:2470
Parent terms: is a Syndromic diaphragmatic or abdominal wall malformation; is a Syndromic respiratory or mediastinal malformation; is a Syndromic microphthalmia-anophthalmia-coloboma; is a Multiple congenital anomalies/dysmorphic syndrome-intellectual disability; is a Multiple congenital anomalies/dysmorphic syndrome without intellectual disability; is a Genetic multiple congenital anomalies/dysmorphic syndrome-intellectual disability; is a Genetic respiratory malformation; is a Genetic multiple congenital anomalies/dysmorphic syndrome without intellectual disability; is a Non-syndromic respiratory or mediastinal malformation; is a Thoracic malformation; is a Respiratory malformation; is a Syndromic diaphragmatic or thoracic malformation
